Disease: autosomal recessive intellectual developmental disorder 59
Species: Rattus norvegicus
Database: Alliance of Genome Resources disease annotations
Description: An autosomal recessive intellectual developmental disorder that has material basis in homozygous mutation in the IMPA1 gene on chromosome 8q21.
Identifier: DOID:0081221
Synonyms: IMPA1-RELATED CONDITION; INTELLECTUAL DISABILITY, AUTOSOMAL RECESSIVE 59; mental retardation, autosomal recessive 59; MRT59
Parent terms: is a autosomal recessive intellectual developmental disorder
Evidence codes: IEA electronic annotation

Associated genes (1):
- Impa1 (inositol monophosphatase 1): implicated via orthology, IEA based on IMPA1 (Hsa)
